IL17RA (Homo sapiens): relations recorded in curated interaction databases

IL17RA interacts with ACAD11 (IntAct/BioGRID) [PMID 28514442, 33961781]; ADAM30 (BioGRID) [PMID 33961781]; ADAMTS12 (BioGRID) [PMID 33961781]; ALG11 (BioGRID) [PMID 33961781]; ALPP (BioGRID) [PMID 33961781]; ANKHD1 (IntAct/BioGRID) [PMID 28514442]; ANKLE2 (BioGRID) [PMID 33961781]; BCAS3 (IntAct/BioGRID) [PMID 28514442]; BCAS4 (BioGRID) [PMID 28514442]; BCOR (IntAct/BioGRID) [PMID 28514442]; BRIP1 (IntAct/BioGRID) [PMID 28514442]; BTLA (BioGRID) [PMID 33961781]; BTRC (BioGRID) [PMID 33961781]; C15orf39 (IntAct/BioGRID) [PMID 28514442]; C1orf43 (BioGRID) [PMID 33961781]; C2CD2L (BioGRID) [PMID 33961781]; C5orf34 (IntAct/BioGRID) [PMID 28514442]; CANX (BioGRID) [PMID 35271311]; CBLN4 (BioGRID) [PMID 33961781]; CCDC88A (IntAct/BioGRID) [PMID 28514442]; CCN6 (BioGRID) [PMID 33961781]; CFC1 (BioGRID) [PMID 33961781]; CMA1 (BioGRID) [PMID 33961781]; CRISP2 (BioGRID) [PMID 33961781]; CRLF1 (BioGRID) [PMID 33961781].
IL17RA interacts with CST8 (BioGRID) [PMID 33961781]; DAG1 (BioGRID) [PMID 33961781]; DDX11 (IntAct/BioGRID) [PMID 28514442]; DDX11L8 (IntAct/BioGRID) [PMID 28514442]; DNASE1L1 (BioGRID) [PMID 33961781]; DNASE2B (IntAct/BioGRID) [PMID 26186194, 28514442, 33961781]; DYNC2H1 (IntAct/BioGRID) [PMID 28514442]; EDN3 (BioGRID) [PMID 33961781]; EIF4E2 (IntAct/BioGRID) [PMID 28514442]; ELSPBP1 (BioGRID) [PMID 33961781]; ENPP7 (BioGRID) [PMID 33961781]; ENTREP3 (BioGRID) [PMID 33961781]; EPDR1 (BioGRID) [PMID 33961781]; EPHX1 (BioGRID) [PMID 33961781]; ESPL1 (IntAct/BioGRID) [PMID 28514442]; FBXO2 (BioGRID) [PMID 33961781]; FCN3 (BioGRID) [PMID 33961781]; FRMD5 (BioGRID) [PMID 33961781]; GGH (BioGRID) [PMID 33961781]; GPIHBP1 (BioGRID) [PMID 33961781]; GTSE1 (IntAct/BioGRID) [PMID 28514442]; GXYLT1 (BioGRID) [PMID 33961781]; HASPIN (IntAct/BioGRID) [PMID 28514442]; HAUS5 (IntAct/BioGRID) [PMID 28514442]; HDAC3 (IntAct/BioGRID) [PMID 28514442].
IL17RA interacts with HMGCR (BioGRID) [PMID 33961781]; HTT (IntAct/BioGRID) [PMID 28514442]; ICE2 (IntAct/BioGRID) [PMID 28514442]; IDS (IntAct/BioGRID) [PMID 28514442]; IGFBP4 (BioGRID) [PMID 33961781]; IL17A (IntAct/DIP/BioGRID) [PMID 9367539, 26186194, 28514442, 33961781]; IL17RE (IntAct) [PMID 21993848]; IL22RA2 (BioGRID) [PMID 33961781]; IL5RA (BioGRID) [PMID 33961781]; IQCB1 (BioGRID) [PMID 33961781]; IQGAP3 (IntAct/BioGRID) [PMID 28514442]; ISLR (BioGRID) [PMID 33961781]; KCNK3 (IntAct) [PMID 36012204]; KCNT2 (BioGRID) [PMID 33961781]; KIAA0586 (IntAct/BioGRID) [PMID 28514442]; KIAA1671 (IntAct/BioGRID) [PMID 28514442]; KLK15 (BioGRID) [PMID 33961781]; KLK2 (BioGRID) [PMID 33961781]; KLK3 (BioGRID) [PMID 33961781]; KLK8 (BioGRID) [PMID 33961781]; LCN6 (BioGRID) [PMID 33961781]; LGI1 (BioGRID) [PMID 33961781]; LILRA5 (BioGRID) [PMID 33961781]; LRIF1 (IntAct/BioGRID) [PMID 28514442]; LY6H (BioGRID) [PMID 33961781].
IL17RA interacts with LY86 (BioGRID) [PMID 33961781]; LYPD1 (BioGRID) [PMID 33961781]; LYPD4 (BioGRID) [PMID 33961781]; LYZL1 (IntAct/BioGRID) [PMID 28514442, 33961781]; LYZL2 (BioGRID) [PMID 33961781]; MAP3K7 (BioGRID) [PMID 17277779]; MAP7 (IntAct/BioGRID) [PMID 28514442]; MAP7D2 (IntAct/BioGRID) [PMID 28514442]; MCM8 (IntAct/BioGRID) [PMID 28514442]; MFAP4 (BioGRID) [PMID 33961781]; MKS1 (IntAct/BioGRID) [PMID 28514442]; MTDH (BioGRID) [PMID 22199357]; MYO10 (BioGRID) [PMID 36861887]; NCOR1 (IntAct/BioGRID) [PMID 28514442]; NCR3 (BioGRID) [PMID 33961781]; NR3C1 (IntAct/BioGRID) [PMID 28514442]; NXPH3 (BioGRID) [PMID 33961781]; OS9 (IntAct/BioGRID) [PMID 28514442]; OSBP (BioGRID) [PMID 33961781]; OSBPL8 (BioGRID) [PMID 33961781]; PDE3B (BioGRID) [PMID 33961781]; PDGFRA (BioGRID) [PMID 33961781]; PI15 (BioGRID) [PMID 33961781]; PIGA (BioGRID) [PMID 33961781]; PKN3 (IntAct/BioGRID) [PMID 28514442].
IL17RA interacts with PLCH1 (IntAct/BioGRID) [PMID 28514442]; PLEKHA5 (IntAct/BioGRID) [PMID 28514442]; PNPLA6 (BioGRID) [PMID 33961781]; PODN (BioGRID) [PMID 33961781]; PPIP5K2 (IntAct/BioGRID) [PMID 28514442]; PRG2 (BioGRID) [PMID 33961781]; PRG3 (IntAct/BioGRID) [PMID 28514442, 33961781]; RBM14 (BioGRID) [PMID 33961781]; RETSAT (BioGRID) [PMID 33961781]; RICTOR (IntAct/BioGRID) [PMID 28514442]; RNF4 (BioGRID) [PMID 29180619]; RPS6KA1 (IntAct/BioGRID) [PMID 28514442]; RPS6KA2 (IntAct/BioGRID) [PMID 28514442]; RPS6KA3 (IntAct/BioGRID) [PMID 28514442]; SCGB2A1 (BioGRID) [PMID 33961781]; SDF2L1 (BioGRID) [PMID 33961781]; SGPL1 (BioGRID) [PMID 33961781]; SIK2 (IntAct/BioGRID) [PMID 28514442]; SIMC1 (IntAct/BioGRID) [PMID 28514442]; SIRPD (BioGRID) [PMID 33961781]; SLAMF1 (IntAct/BioGRID) [PMID 28514442]; SLURP1 (BioGRID) [PMID 33961781]; SMG8 (IntAct/BioGRID) [PMID 28514442]; SREBF2 (BioGRID) [PMID 33961781]; STX5 (BioGRID) [PMID 33961781].
IL17RA interacts with SUSD4 (IntAct/BioGRID) [PMID 26186194, 28514442]; SYK (BioGRID) [PMID 25202827]; TAOK2 (BioGRID) [PMID 33961781]; TASOR (IntAct/BioGRID) [PMID 28514442]; TBCD (IntAct/BioGRID) [PMID 28514442]; TBL1X (IntAct/BioGRID) [PMID 28514442]; TBL1XR1 (IntAct/BioGRID) [PMID 28514442]; TEDC1 (IntAct/BioGRID) [PMID 28514442]; TMEM87A (BioGRID) [PMID 33961781]; TMX2 (BioGRID) [PMID 33961781]; TRAF3 (BioGRID) [PMID 28219902]; TRAF3IP2 (BioGRID) [PMID 17277779, 24120361, 25202827, 28219902, 32350852]; TRAF6 (BioGRID) [PMID 17277779, 17346928]; TRPS1 (IntAct/BioGRID) [PMID 28514442]; TTF2 (IntAct/BioGRID) [PMID 28514442]; TUBA4A (IntAct/BioGRID) [PMID 28514442]; TUBB1 (IntAct/BioGRID) [PMID 28514442]; TYK2 (BioGRID) [PMID 33961781]; TYW1 (BioGRID) [PMID 33961781]; USP33 (BioGRID) [PMID 33961781]; USP54 (IntAct/BioGRID) [PMID 28514442]; VRK2 (BioGRID) [PMID 33961781]; WDR25 (BioGRID) [PMID 33961781]; YEATS2 (IntAct/BioGRID) [PMID 28514442]; ZBTB33 (IntAct/BioGRID) [PMID 28514442].
IL17RA interacts with ZNF318 (IntAct/BioGRID) [PMID 28514442]; ZNF644 (IntAct/BioGRID) [PMID 28514442]; ZNG1A (IntAct/BioGRID) [PMID 28514442]; ZNHIT6 (IntAct/BioGRID) [PMID 28514442]; ZPBP2 (IntAct/BioGRID) [PMID 28514442].